Organism: Homo sapiens
Source: KEA3, PIPs library
Content: binding partners predicted by PIPs

Interacting proteins (6):
ELK1, TAGLN2, MAP2K3, TUBA1B, IMPDH2, EPB41L1

Kinase: TAOK1 (TAO kinase 1)
